# Aminoacyl-tRNA synthetase, class II

Organism: Homo sapiens
Source: Harmonizome dataset InterPro Predicted Protein Domain Annotations
Set type: protein domain
Association: protein-protein domain associations by sequence similarity to domain signatures
Measurement: association by computational motif search

Genes (17):
DARS1, DARS2, EPRS1, FARS2, FARSA, GARS1, HARS1, HARS2, KARS1, NARS1, NARS2, PARS2, SARS1, SARS2, TARS1, TARS2, TARS3

Link: https://www.ebi.ac.uk/interpro/entry/IPR006195
